Drug targets in DrugBank (Homo sapiens), drug, status and target genes

(2E)-3-(2-OCT-1-YN-1-YLPHENYL)ACRYLIC ACID (experimental): ALOX15
Mangostin (experimental): ALOX15
3,4-Dihydroxycinnamic Acid (experimental): ALOX5, MIF
Atreleuton (status not stated): ALOX5
Ibuproxam (withdrawn): ALOX5
MK-886 (experimental): ALOX5, ALOX5AP
MLN-977 (status not stated): ALOX5
PD-169316 (status not stated): ALOX5
PF-4191834 (status not stated): ALOX5
Tenidap (experimental): ALOX5
Tipelukast (status not stated): ALOX5
Zileuton (approved, withdrawn): ALOX5
AM103 (status not stated): ALOX5AP
DG031 (status not stated): ALOX5AP
Fiboflapon (status not stated): ALOX5AP
Veliflapon (status not stated): ALOX5AP
Amifostine (approved): ALPG
DS-1211 (status not stated): ALPL
5'-{[4-(aminooxy)butyl](methyl)amino}-5'-deoxy-8-ethenyladenosine (experimental): AMD1
Mitoguazone (status not stated): AMD1
Putrescine (experimental): AMD1, ODC1, ADRB1, ADRB2
Tromethamine (approved): AMD1, APP
Hydroxocobalamin (approved): AMN, MMAA, TCN1, MTR, MMUT, MMACHC, CUBN
5-methyltetrahydrofolic acid (nutraceutical): AMT
4,6-DIDEOXY-4-{[4-[(4-O-HEXOPYRANOSYLHEXOPYRANOSYL)OXY]-5,6-DIHYDROXY-3-(HYDROXYMETHYL)CYCLOHEX-2-EN-1-YL]AMINO}HEXOPYRANOSYL-(1->4)HEXOPYRANOSYL-(1->4)HEXOPYRANOSE (experimental): AMY2A
4,6-Dideoxy-4-{[4,5,6-Trihydroxy-3-(Hydroxymethyl)Cyclohex-2-En-1-Yl]Amino}-Alpha-D-Lyxo-Hexopyranosyl-(1->4)-Alpha-D-Threo-Hexopyranosyl-(1->6)-Alpha-L-Threo-Hexopyranose (experimental): AMY2A
4,6-dideoxy-4-amino-alpha-D-glucose (experimental): AMY2A
4-O-(4,6-Dideoxy-4-{[4,5,6-Trihydroxy-3-(Hydroxymethyl)Cyclohex-2-En-1-Yl]Amino}-Beta-D-Lyxo-Hexopyranosyl)-Alpha-D-Erythro-Hexopyranose (experimental): AMY2A
4-O-(4,6-Dideoxy-4-{[4-[(4-O-Hexopyranosylhexopyranosyl)Oxy]-5,6-Dihydroxy-3-(Hydroxymethyl)Cyclohex-2-En-1-Yl]Amino}Hexopyranosyl)Hexopyranose (experimental): AMY2A
Acarbose Derived Hexasaccharide (experimental): AMY2A
Maltosyl-Alpha (1,4)-D-Gluconhydroximo-1,5-Lactam (experimental): AMY2A
alpha-D-quinovopyranose (experimental): AMY2A
1,4-dithio-alpha-D-glucopyranose (experimental): AMY2B
4-Methylthio-Alpha-D-Mannose (experimental): AMY2B
5-Hydroxymethyl-Chonduritol (experimental): AMY2B, AMY2A
Beta-D-Glucose (experimental): AMY2B, GNPDA1, IFNB1, PYGL, SFTPD, LGALS2, MB, KRTAP5-3, NUDT9, SIGLEC1, PTGS1, GCK, LCTL, GANAB, KRTAP5-2, GAA, NCAN, SMARCA5, GANC, GLT6D1, PYGM, LGALS7B, AMY2A, HK1
Maltose (experimental): AMY2B
N-[4-hydroxymethyl-cyclohexan-6-yl-1,2,3-triol]-4,6-dideoxy-4-aminoglucopyranoside (experimental): AMY2B, AMY2A
P-Nitrophenol (experimental): AMY2B, SULT1A1
Pidolic acid (approved): AMY2B, ADAM28, IGLV2-8, CCL8, KRTAP5-2, TFF2, IGLC1, HCRT, VEGFA, AMY2A
